# 3-O-Sulfogalactosylceramide (d18:1/24:0)

Organism: Homo sapiens
Source: Harmonizome dataset HMDB Metabolites of Enzymes
Set type: metabolite
Association: protein-metabolite associations by manual literature curation
Measurement: association by literature curation

Genes (69):
SELP, LAMA1, PIGF, PIGT, PLEKHA8P1, PIGO, NPC2, MBP, ABCA7, PSAP, GBA2, CD1C, B4GALT6, SELL, PIGX, ASAH2B, ASAH2, GALC, SMPD1, ASAH1, CD1A, SMPD2, PIGH, SMPD4, B3GALT5,
PIGS, CPTP, CD1E, PIGU, ACER1, ADAMTSL1, B3GNT5, PIGG, PIGY, CD1D, KLRB1, GLTP, PIGV, GLTPD2, PIGK, SMPD3, GAL3ST1, ACER2, PIGM, CERS5, PIGB, PIGA, PIGL, GBA1, PIGQ,
GBGT1, PLEKHA8, PIGC, GM2A, CERS1, LBP, ARSD, GPAA1, PIGW, CERT1, UGCG, PIGZ, ENPP7, CD1B, PIGN, PIGP, ARSA, ARSL, A4GALT

Link: http://www.hmdb.ca/metabolites/HMDB00024
